# GOBP_BASEMENT_MEMBRANE_ASSEMBLY

Organism: Homo sapiens
Source: MSigDB 2026.2.Hs, GO biological process

basement membrane assembly

Members (5):
- RAMP2 (receptor activity modifying protein 2)
- COL8A1 (collagen type VIII alpha 1 chain)
- COL8A2 (collagen type VIII alpha 2 chain)
- NTN4 (netrin 4)
- PXDN (peroxidasin)

Exact source: GO:0070831
